Immune cells, Skin
Homo sapiens, singleCellBase

Papers: Transcriptional Programming of Normal and Inflamed Human Epidermis at Single-Cell Resolution | Single-cell RNA sequencing reveals cell type-specific HPV expression in hyperplastic skin lesions | A Single-Cell Transcriptomic Atlas of Human Skin Aging
Tissue: Skin

Markers, PMID 30355494 (2):
CD74, HLA-DRA

Markers, PMID 31425970 (10):
CLDN5, VIM, IGFBP7, ADIRF, ACKR1, SPARCL1, IFI27, SELE, CLU, TM4SF1

Markers, PMID 31425970 (10):
CD3D SRGN CD52 CD69 LGALS1 KLRB1 IL32 VIM ALOX5AP S100A4

Markers, PMID 33238152 (1):
- PTPRC (protein tyrosine phosphatase receptor type C)
